microRNA set: Eicosanoid metabolism via Cyclo Oxygenases (COX)
Species: Mus musculus
Database: miEAA, miRPathDB WikiPathways mature

microRNAs (5):
- mmu-miR-343
- mmu-miR-669a-5p
- mmu-miR-669f-5p
- mmu-miR-669l-5p
- mmu-miR-669p-5p
